ESCRT II complex
Sus scrofa, Gene Ontology annotations

An endosomal sorting complex required for transport and functions downstream of ESCRT I complex. It consists of the class E vacuolar protein sorting (Vps) proteins and is required for the membrane recruitment of ESCRT III complex and binds to ubiquitinated cargoes.

Identifier: GO:0000814
Parent terms: is a ESCRT complex; is a membrane protein complex; part of endosome membrane
Aspect: cellular component
Evidence codes: IBA biological aspect of ancestor; IEA electronic annotation

Genes annotated directly (3):
- VPS25 (vacuolar protein sorting 25 homolog): part of, IEA; IBA
- SNF8 (SNF8 subunit of ESCRT-II): part of, IEA; IBA
- VPS36 (vacuolar protein sorting 36 homolog): part of, IEA; IBA
